negative regulation of renin secretion into blood stream
Canis lupus familiaris, Gene Ontology annotations

Any process that stops, prevents or reduces the frequency, rate or extent of renin secretion into blood stream.

Identifier: GO:1900134
Synonyms: down regulation of renin release into blood stream; down regulation of renin secretion into blood stream; down-regulation of renin release into blood stream; down-regulation of renin secretion into blood stream; downregulation of renin release into blood stream; downregulation of renin secretion into blood stream
Parent terms: is a negative regulation of protein secretion; is a regulation of renin secretion into blood stream
Regulates: negatively regulates renin secretion into blood stream
Aspect: biological process
Evidence codes: IEA electronic annotation

Genes annotated directly (2):
- PDE1C (phosphodiesterase 1C): involved in, IEA
- F2R (coagulation factor II thrombin receptor): involved in, IEA
